# TFE3

Organism: Homo sapiens
Source: Harmonizome dataset Pathway Commons Protein-Protein Interactions
Set type: interacting protein
Association: protein-protein associations from low-throughput or high-throughput protein-protein interaction data
Measurement: association by data aggregation

transcription factor binding to IGHM enhancer 3. This gene encodes a basic helix-loop-helix domain-containing transcription factor that binds MUE3-type E-box sequences in the promoter of genes. The encoded protein promotes the expression of genes downstream of transforming growth factor beta (TGF-beta) signaling. This gene may be involved in chromosomal translocations in renal cell carcinomas and other cancers, resulting in the production of fusion proteins. Translocation partners include PRCC (papillary renal cell carcinoma), NONO (non-POU domain containing, octamer-binding), and ASPSCR1 (alveolar soft part sarcoma chromosome region, candidate 1), among other genes. Alternative splicing results in multiple transcript variants. [provided by RefSeq, Aug 2013] (NCBI Entrez Gene Database, 7030)

Genes (47):
ACLY, AKR1B1, CACYBP, CLTC, CUL2, DHX9, E2F3, ECHS1, EIF3A, EIF3I, EPRS1, FSCN1, GANAB, GSTM3, HMGB1, LRPPRC, MARS1, MITF, NAP1L1, NASP, NEDD8, NRF1, NUP155, PDCD6IP, PFAS,
PHB2, PPP2CB, PSMA1, PSMA3, PSMA6, PSMD1, RPA3, RPGRIP1, RPL38, SET, SMAD3, SMAD4, SMARCE1, SMC2, SMS, SUMO2, TFEB, TFEC, TRIM28, VARS1, VCP, YWHAG

Link: http://www.ncbi.nlm.nih.gov/gene/7030
